Organism: Homo sapiens
Source: Harmonizome dataset DisGeNET Gene-Phenotype Associations
Set type: phenotype
Association: gene-phenotype associations curated from genetic association studies
Measurement: genetic association by data aggregation from genome-wide association and other genetic association studies

Genes (10):
- GRK2 (G protein-coupled receptor kinase 2)
- NT5E (5'-nucleotidase ecto)
- NR1I2 (nuclear receptor subfamily 1 group I member 2)
- PDE10A (phosphodiesterase 10A)
- DYRK1A (dual specificity tyrosine phosphorylation regulated kinase 1A)
- SRL (sarcalumenin)
- SARDH (sarcosine dehydrogenase)
- PACC1 (proton activated chloride channel 1)
- ARSI (arylsulfatase family member I)
- GAD1 (glutamate decarboxylase 1)

Set: Physical Symptom
Link: https://www.disgenet.org/browser/0/1/0/C0679309
